Organism: Danio rerio
Source: Alliance of Genome Resources disease annotations
Evidence codes: IEA electronic annotation

Associated genes (2):
- hepacamb (hepatic and glial cell adhesion molecule b): implicated via orthology, IEA based on HEPACAM (Hsa)
- hepacama (hepatic and glial cell adhesion molecule a): implicated via orthology, IEA based on HEPACAM (Hsa)

Disease: megalencephalic leukoencephalopathy with subcortical cysts 2A
A megalencephalic leukoencephalopathy with subcortical cysts characterized by infantile-onset macrocephaly and later onset of motor deterioration, with ataxia and spasticity, seizures, cognitive decline of variable severity, white matter abnormalities, including swelling of the cerebral white matter and subcortical cysts that has material basis in homozygous or compound heterozygous mutation in the HEPACAM gene on chromosome 11q24.
Identifier: DOID:0080318
Synonyms: MLC2A
Parent terms: is a autosomal recessive disease; is a megalencephalic leukoencephalopathy with subcortical cysts
